ARID1B
Homo sapiens, Enrichr library BioPlex 2017

Set type: proteins that physically interact with the named protein or belong to its complex
Resource: http://bioplex.hms.harvard.edu/

Genes (10):
DPF2 SMARCD1 QPRT BCL7C NAGK SMARCC2 SS18 BCL7A SMARCE1 DPF3
